GO term: regulation of translational fidelity
Species: Canis lupus familiaris
Database: Gene Ontology annotations
Description: Any process that modulates the ability of the translational apparatus to interpret the genetic code.
Identifier: GO:0006450
Synonyms: regulation of translational accuracy
Parent terms: is a regulation of biological quality
Child terms with annotated genes: aminoacyl-tRNA metabolism involved in translational fidelity (14)
Aspect: biological process
Evidence codes: IBA biological aspect of ancestor; IEA electronic annotation

Genes annotated directly (4):
- DNAJC2 (DnaJ heat shock protein family (Hsp40) member C2): involved in, IEA
- GATC (glutamyl-tRNA amidotransferase subunit C): involved in, IEA
- LOC480510 (alanyl-tRNA editing protein Aarsd1): involved in, IBA; IEA
- YRDC (yrdC N6-threonylcarbamoyltransferase domain containing): involved in, IBA; IEA

Further genes annotated to more specific terms (13):
TARS2, LOC119865107, VARS2, DTD2, IARS1, AARS1, VARS1, A0A8I3NHI9, AARS2, LARS1, LARS2, DTD1, IARS2
